Organism: Escherichia coli K-12
Source: Gene Ontology annotations
Aspect: biological process
Evidence codes: IEA electronic annotation

Genes annotated directly (1):
- mobA (molybdenum cofactor guanylyltransferase): involved in, IEA

Further genes annotated to more specific terms (13):
fdhD moaA moaB moaC moaD moaE mobB mocA moeA moeB mog napA tusA

GO term: Mo-molybdopterin cofactor metabolic process
The chemical reactions and pathways involving the Mo-molybdopterin cofactor, essential for the catalytic activity of some enzymes. The cofactor consists of a mononuclear molybdenum (Mo) ion coordinated by one or two molybdopterin ligands.
Identifier: GO:0019720
Synonyms: Mo-molybdopterin cofactor metabolism
Parent terms: is a molybdopterin cofactor metabolic process
Child terms with annotated genes: Mo-molybdopterin cofactor biosynthetic process (14)
